Organism: Rattus norvegicus
Source: Alliance of Genome Resources disease annotations
Evidence codes: IEA electronic annotation

Associated genes (1):
- Serpina6 (serpin family A member 6): implicated via orthology, IEA based on SERPINA6 (Hsa), Serpina6 (Mmu)

Disease: corticosteroid-binding globulin deficiency
An adrenal gland disease characterized by decreased levels of serum corticosteroid-binding globulin and cortisol, and in some cases hypo- or hypertension, and muscle fatigue that has material basis in heterozygous or homozygous mutation in the SERPINA6 gene on chromosome 14q32.
Identifier: DOID:0090030
Synonyms: CBG deficiency; Transcortin Deficiency
Parent terms: is a monogenic disease; is a Fatigue; is a adrenal gland disease
